PITPNA-AS1
Homo sapiens, miEAA, NPInter mature

microRNAs (3):
hsa-miR-129-5p, hsa-miR-3167, hsa-miR-876-5p
